ferric iron binding
Candida albicans SC5314, Gene Ontology annotations

Binding to a ferric iron ion, Fe(III).

Identifier: GO:0008199
Parent terms: is a iron ion binding
Aspect: molecular function
Evidence codes: IBA biological aspect of ancestor; IEA electronic annotation

Genes annotated directly (3):
- CAALFM_C207250CA (uncharacterized protein): enables, IEA
- YFH1 (ferroxidase): enables, IEA; IBA
- HQD2: enables, IEA
